GO term: nuclear matrix
Species: Dictyostelium discoideum
Database: Gene Ontology annotations
Description: A dynamic, proteinaceous framework within the nucleus of eukaryotic cells, composed of proteins and RNA, that provides structural support for chromatin organization, gene regulation, and nuclear processes.
Identifier: GO:0016363
Synonyms: nucleoskeleton
Parent terms: is a cellular anatomical structure; part of nuclear lumen
Aspect: cellular component
Evidence codes: IBA biological aspect of ancestor; IDA direct assay; IEA electronic annotation

Genes annotated directly (2):
- rasB (Ras GTPase): part of, IDA PMID:11606416
- xpot (armadillo-like helical domain-containing protein): is active in, IBA

Genes annotated directly: located in, IEA (4):
- cofA (hypothetical protein)
- cofB (hypothetical protein)
- cofC-1 (hypothetical protein)
- cofC-2 (hypothetical protein)
